Organism: Drosophila melanogaster
Source: Gene Ontology annotations
Aspect: molecular function
Evidence codes: IBA biological aspect of ancestor; IDA direct assay; NAS non-traceable author statement

Genes annotated directly (3):
- fs(1)h (female sterile (1) homeotic): enables, IDA PMID:17690245
- JMJD6 (Jumonji domain containing 6): enables, IBA
- Hexim (Hexamethylene bisacetamide inducible): enables, IDA PMID:22379134

Complexes and other annotated entities (1):
- 7SK small nuclear ribonuclearprotein: enables, NAS PMID:22379134

GO term: P-TEFb complex binding
Binding to a P-TEFb complex.
Identifier: GO:0106140
Parent terms: is a protein-containing complex binding
